abnormal mitochondrial atp synthesis coupled electron transport
Mus musculus (genes given as human orthologs), Harmonizome dataset MPO Gene-Phenotype Associations

anomaly in the transfer of electrons through a series of electron donors and acceptors, generating energy that is ultimately used for synthesis of ATP, as it occurs in the mitochondrial inner membrane and mediated by multisubunit enzyme complexes known as complex I-IV (Mammalian Phenotype Ontology, MP_0010956)

Link: http://www.informatics.jax.org/searches/Phat.cgi?id=MP:0010956
Set type: phenotype
Association: gene-phenotype associations from phenotyping studies of knockout mice
Measurement: association by various assays depending on phenotype

Genes (26):
- MTFR1 (mitochondrial fission regulator 1)
- MT-CO1 (mitochondrially encoded cytochrome c oxidase I)
- COQ9 (coenzyme Q9)
- TFAM (transcription factor A, mitochondrial)
- SCO2 (synthesis of cytochrome C oxidase 2)
- NDUFS4 (NADH:ubiquinone oxidoreductase subunit S4)
- THRA (thyroid hormone receptor alpha)
- NDUFAF2 (NADH:ubiquinone oxidoreductase complex assembly factor 2)
- POLG (DNA polymerase gamma, catalytic subunit)
- LCLAT1 (lysocardiolipin acyltransferase 1)
- GAMT (guanidinoacetate N-methyltransferase)
- DNAJC15 (DnaJ heat shock protein family (Hsp40) member C15)
- TK2 (thymidine kinase 2)
- TGM2 (transglutaminase 2)
- PTCD2 (pentatricopeptide repeat domain 2)
- NOA1 (nitric oxide associated 1)
- COX17 (cytochrome c oxidase copper chaperone COX17)
- KCNA1 (potassium voltage-gated channel subfamily A member 1)
- HSPD1 (heat shock protein family D (Hsp60) member 1)
- PINK1 (PTEN induced kinase 1)
- DNM1L (dynamin 1L)
- MT-ND6 (mitochondrially encoded NADH dehydrogenase 6)
- PDSS2 (decaprenyl diphosphate synthase subunit 2)
- CISD1 (CDGSH iron sulfur domain 1)
- UCP3 (uncoupling protein 3)
- MTERF2 (mitochondrial transcription termination factor 2)
